Organism: Homo sapiens
Source: miEAA, TransmiR Transcription factors precursor

microRNAs (77):
- hsa-mir-10396a
- hsa-mir-1203
- hsa-mir-124-2
- hsa-mir-124-3
- hsa-mir-1246
- hsa-mir-1251
- hsa-mir-125b-1
- hsa-mir-130a
- hsa-mir-130b
- hsa-mir-1323
- hsa-mir-142
- hsa-mir-145
- hsa-mir-153-1
- hsa-mir-1538
- hsa-mir-21
- hsa-mir-2114
- hsa-mir-2278
- hsa-mir-301a
- hsa-mir-301b
- hsa-mir-302a
- hsa-mir-302b
- hsa-mir-302c
- hsa-mir-302d
- hsa-mir-3119-2
- hsa-mir-3164
- hsa-mir-3177
- hsa-mir-3613
- hsa-mir-3648-2
- hsa-mir-367
- hsa-mir-371a
- hsa-mir-372
- hsa-mir-373
- hsa-mir-378a
- hsa-mir-3915
- hsa-mir-3942
- hsa-mir-4435-1
- hsa-mir-4435-2
- hsa-mir-4437
- hsa-mir-4450
- hsa-mir-4460
- hsa-mir-4485
- hsa-mir-4504
- hsa-mir-4520-2
- hsa-mir-454
- hsa-mir-4644
- hsa-mir-4648
- hsa-mir-4673
- hsa-mir-4674
- hsa-mir-4755
- hsa-mir-4796
- hsa-mir-512-1
- hsa-mir-512-2
- hsa-mir-548ae-2
- hsa-mir-548ah
- hsa-mir-548am
- hsa-mir-548f-2
- hsa-mir-548z
- hsa-mir-5584
- hsa-mir-5585
- hsa-mir-568
- hsa-mir-5683
- hsa-mir-6073
- hsa-mir-609
- hsa-mir-625
- hsa-mir-635
- hsa-mir-663a
- hsa-mir-6731
- hsa-mir-675
- hsa-mir-6765
- hsa-mir-6850
- hsa-mir-6868
- hsa-mir-6870
- hsa-mir-765
- hsa-mir-7853
- hsa-mir-7977
- hsa-mir-885
- hsa-mir-9901

microRNA set: POU5F1
